Cell type: M2 macrophage, Kidney, Non-clear renal cell carcinoma
Species: Homo sapiens
Database: CellMarker 2.0
Cell Ontology: CL:0000890
Papers: Heterogeneity of tumor microenvironment is associated with clinical prognosis of non-clear cell renal cell carcinoma: a single-cell genomics study. Cell death & disease 2022 (PMID 35017463)
Tissue: Kidney
Condition: Non-clear renal cell carcinoma

Marker genes (13):
- CSF1R (colony stimulating factor 1 receptor): experiment (PMID 35017463)
- CD163 (CD163 molecule): experiment (PMID 35017463)
- S100A9 (S100 calcium binding protein A9): experiment (PMID 35017463)
- C1QC (complement C1q C chain): experiment (PMID 35017463)
- AXL (AXL receptor tyrosine kinase): experiment (PMID 35017463)
- MERTK (MER proto-oncogene, tyrosine kinase): experiment (PMID 35017463)
- TREM2 (triggering receptor expressed on myeloid cells 2): experiment (PMID 35017463)
- FGL2 (fibrinogen like 2): experiment (PMID 35017463)
- CCL2 (C-C motif chemokine ligand 2): experiment (PMID 35017463)
- CD209 (CD209 molecule): experiment (PMID 35017463)
- SIGLEC1 (sialic acid binding Ig like lectin 1): experiment (PMID 35017463)
- C1QA (complement C1q A chain): experiment (PMID 35017463)
- C1QB (complement C1q B chain): experiment (PMID 35017463)
